Organism: Homo sapiens
Source: miEAA, miRTarBase mature

microRNAs (17):
- hsa-miR-511-3p
- hsa-miR-200b-5p
- hsa-miR-375-3p
- hsa-miR-1537-5p
- hsa-miR-4999-5p
- hsa-miR-455-5p
- hsa-miR-1277-5p
- hsa-miR-190a-3p
- hsa-miR-200a-5p
- hsa-miR-4718
- hsa-miR-6885-3p
- hsa-miR-3924
- hsa-miR-302a-5p
- hsa-miR-3140-3p
- hsa-miR-6083
- hsa-miR-5011-5p
- hsa-miR-223-5p

microRNA set: OTX1
